Transitional Meningioma
Homo sapiens, DisGeNET, curated associations

UMLS: C0334611
Class: Neoplastic Process

Associated genes (12):
- CTSL (cathepsin L): score 0.31; CTD; 1 papers
- SMO (smoothened, frizzled class receptor): score 0.31; CTD; 1 papers
- AKT1 (AKT serine/threonine kinase 1): score 0.30; CTD; 1 papers
- ALAD (aminolevulinate dehydratase): score 0.30; CTD; 1 papers
- CST3 (cystatin C): score 0.30; CTD; 1 papers
- CSTB (cystatin B): score 0.30; CTD; 1 papers
- HES1 (hes family bHLH transcription factor 1): score 0.30; CTD; 1 papers
- NF2 (NF2, moesin-ezrin-radixin like (MERLIN) tumor suppressor): score 0.30; CTD; 1 papers
- PGR (progesterone receptor): score 0.30; CTD; 3 papers
- PTEN (phosphatase and tensin homolog): score 0.30; CTD; 1 papers
- MLLT10 (MLLT10 histone lysine methyltransferase DOT1L cofactor): score 0.30; CTD; 1 papers
- BAP1 (BRCA1 associated deubiquitinase 1): score 0.30; CTD; 1 papers
